adenosine deaminase activity
Schizosaccharomyces pombe, Gene Ontology annotations

Catalysis of the reaction: adenosine + H2O = inosine + NH4+.

Identifier: GO:0004000
Synonyms: adenosine deaminase reaction
Parent terms: is a hydrolase activity, acting on carbon-nitrogen (but not peptide) bonds, in cyclic amidines; is a deaminase activity
Child terms with annotated genes: tRNA-specific adenosine deaminase activity (2)
Aspect: molecular function
Evidence codes: IEA electronic annotation; IKR key residues

Genes annotated directly (1):
- tad1 (tRNA specific adenosine deaminase): enables, IEA

Shown not to apply (1):
- SPOM_SPBC1683.02 (adenine/adenosine deaminase family protein): enables, IKR PMID:14643670

Further genes annotated to more specific terms (1):
tad2
